Organism: Homo sapiens
Source: Probes & Drugs

Targets (11):
- GABRA3 (gamma-aminobutyric acid type A receptor subunit alpha3): biochemical pActivity 9.7
- GABRB3 (gamma-aminobutyric acid type A receptor subunit beta3): biochemical pActivity 9.19
- TSPO (translocator protein): modulator
- GABRA2 (gamma-aminobutyric acid type A receptor subunit alpha2): biochemical pActivity 9.19
- MEN1 (menin 1): biochemical pActivity 4.6
- GABRA5 (gamma-aminobutyric acid type A receptor subunit alpha5): biochemical pActivity 9.3
- GABRA1 (gamma-aminobutyric acid type A receptor subunit alpha1): biochemical pActivity 9.46
- KMT2A (lysine methyltransferase 2A): biochemical pActivity 4.6
- GABRA4 (gamma-aminobutyric acid type A receptor subunit alpha4): allosteric modulator
- GABRG2 (gamma-aminobutyric acid type A receptor subunit gamma2): biochemical pActivity 9.19
- GABRA6 (gamma-aminobutyric acid type A receptor subunit alpha6): biochemical pActivity 7.9

Compound: BRETAZENIL
